S-adenosylhomocysteine
Homo sapiens, DSigDB

Evidence: text mining of abstracts

Genes named with it (12):
- CBS (cystathionine beta-synthase): PMID 19815389, 22209966, 20797482, 20305127, 23733603, 20638879
- BHMT2 (betaine--homocysteine S-methyltransferase 2): PMID 22209966, 22146711, 22653757, 20305127, 20083604, 21878621
- DNMT1 (DNA methyltransferase 1): PMID 20450651, 21721066, 23292356, 24316013, 21545095, 20035856
- MTHFR (methylenetetrahydrofolate reductase): PMID 19909787, 23740686, 24101362, 22209966, 20797482, 21269855
- TSC1 (TSC complex subunit 1): PMID 23475283, 21798853, 21447402, 21738746, 21411609
- PHETA1 (PH domain containing endocytic trafficking adaptor 1): PMID 22724053, 21308989, 21308989, 22209966, 23220616
- AHCY (adenosylhomocysteinase): PMID 25079429, 23178568, 21976714, 23588970, 24813734, 22202964
- TP53 (tumor protein p53): PMID 21625555, 21447402, 21724641, 21880715, 21880715, 21880715
- ADK (adenosine kinase): PMID 23020643, 22416759, 21963049, 22790542, 22889301, 19941308
- MADD (MAP kinase activating death domain): PMID 21411618, 24018397, 20797482, 24184426, 24769283, 22877991
- MTR (5-methyltetrahydrofolate-homocysteine methyltransferase): PMID 23014492, 23417555, 24101362, 22209966, 20797482, 22260268
- SETD7 (SET domain containing 7, histone lysine methyltransferase): PMID 20227379, 21625555, 21724641, 21866297, 24927133
